Chikungunya
Homo sapiens, Enrichr library Rare Diseases AutoRIF ARCHS4 Predictions

Set type: genes associated with a disease
Resource: https://amp.pharm.mssm.edu/geneshot/

Genes (200):
MAN2B1, GPR84, ZC3H12A, SOCS3, LAP3, GRINA, TNFSF9, PIK3AP1, CMTR1, CXCL11, STXBP2, OGFR, MOB3C, GAA, THEMIS2, NCF2, PLEKHO2, STX11, SIGLEC1, STAT6, CTSZ, PLAUR, IL10RA, UPF1, NINJ1,
TRIM25, CASP5, PI4K2B, PPP1R18, LGALS9, EPSTI1, SPHK1, PARP12, CCR1, IFIH1, SLAMF1, NADK, APOL6, DUSP5, IFIT3, TAP1, NFKBIE, RPS6KA1, PIM3, STK40, MOGS, IFIT2, EHBP1L1, GBP2, MYO9B,
ACSL1, MGAT1, PILRA, TCIRG1, FBRS, UNC93B1, TNFAIP2, RELB, ISG20, CD68, TICAM1, SEPTIN9, ZNFX1, ABCD1, PTPN1, TNFRSF14, IRF5, IFI35, TRAF1, TYMP, RAB5C, MAPKAPK2, FCGRT, SLAMF7, TMEM127,
ADPRH, SPSB1, ISY1-RAB43, NOD2, TRIM21, SDF4, ARHGEF2, SAMD9, SRC, KHNYN, ELL, MMP19, NFKB2, RSAD2, LITAF, PIK3R5, N4BP1, ADAR, TOM1, SQOR, CEBPB, PARP14, STAT5A, ARAP1, SHFL,
OAS1, TMBIM1, CD40, GBP1, EHD1, APH1A, LILRB2, IRF7, RNF19B, NLRC5, PSAP, OAS3, IRF9, CCR5, DNM2, SLC2A6, ANXA11, IL4R, HLA-B, TNFSF10, TNFRSF1B, ZDHHC5, MVP, BCL3, CCRL2,
BATF2, RAB35, SIRPA, HLA-DRB1, GNAI2, STAT1, PML, NUCB1, SOCS1, DHX58, EFHD2, IFNGR2, IL1RN, OASL, SECTM1, TLR2, TYK2, CMPK2, MSC, NFKB1, APOL3, OAS2, SBNO2, ELF4, IL27,
CH507-9B2.1, ARHGEF11, AMPD3, CHMP4B, IFI30, C2, LILRB1, CSK, RIPK1, IER3, TNIP1, OSCAR, CYTH1, HCK, TRIP10, GAK, PRKCD, ICAM1, PFKFB3, CD274, LYN, DTX3L, SLC15A3, IRAK2, RAPGEF1,
LILRB4, GRN, CTSH, GRAMD1A, VASP, FLVCR2, RHOG, LAPTM5, IL15RA, EHD4, PARP10, EMILIN2, AP5B1, MX2, MX1, PLEKHM2, HELZ2, FURIN, MYO1G, ADORA2A, SH3BP1, CYBA, AQP9, ATF5, HLA-A
